Gene list: cell-cell adhesion mediated by cadherin (GO:0044331)
Species: Danio rerio
Database: FishEnrichr library GO Biological Process GeneRIF
Set type: genes linked to the term through PubMed papers that mention both

Genes (9):
- cdh1 (cadherin 1, type 1, E-cadherin (epithelial))
- cdh2 (cadherin 2, type 1, N-cadherin (neuronal))
- flot1a (flotillin 1a)
- flot2a (flotillin 2a)
- pcdh19 (protocadherin 19)
- vcla (vinculin a)
- vclb (vinculin b)
- zeb1a (zinc finger E-box binding homeobox 1a)
- zeb1b (zinc finger E-box binding homeobox 1b)
